# enzyme binding

Organism: Arabidopsis thaliana
Source: Gene Ontology annotations
Aspect: molecular function
Further genes annotated only to more specific terms: 357
Evidence codes: IPI physical interaction

Binding to an enzyme, a protein with catalytic activity.

Genes annotated directly (11):
- CP12-2 (CP12 domain-containing protein 2): enables, IPI with GAPA PMID:22514274
- GSTU20 (glutathione S-transferase TAU 20): enables, IPI with JAR1 PMID:17220357; IPI with JAR1 PMID:28223489
- GUN4 (protein GENOMES UNCOUPLED 4): enables, IPI with GUN5 PMID:12574634
- JAR1 (Auxin-responsive GH3 family protein): enables, IPI with GSTU20 PMID:17220357
- LIL3:1 (Chlorophyll A-B binding family protein): enables, IPI with GGR PMID:20823244
- LIL3:2 (Chlorophyll A-B binding family protein): enables, IPI with GGR PMID:20823244
- MBD02 (methyl-CPG-binding domain protein 02): enables, IPI with CHR1 PMID:15805479
- MBD5 (methyl-CPG-binding domain protein 5): enables, IPI with CHR1 PMID:15805479
- MBD6 (methyl-CPG-binding domain 6): enables, IPI with CHR1 PMID:15805479
- MBD7 (methyl-CPG-binding domain 7): enables, IPI with PRMT11 PMID:17711414
- WOL (CHASE domain containing histidine kinase protein): enables, IPI with FAC1 PMID:18642946

Identifier: GO:0019899
Parent terms: is a protein binding
Child terms with annotated genes: protease binding (7); adenylate cyclase binding (1); thioglucosidase binding (1); DEAD/H-box RNA helicase binding (2); kinase binding (142); phosphatase binding (16); histone deacetylase binding (1); ubiquitin-like protein ligase binding (58); ubiquitin-like protein conjugating enzyme binding (44); GTPase binding (41); ATPase binding (20); RNA polymerase binding (27); DNA polymerase binding (5)
